biotin--[biotin carboxyl-carrier protein] ligase activity
Xenopus tropicalis, Gene Ontology annotations

Catalysis of the reaction: ATP + biotin + L-lysyl-[protein] = AMP + diphosphate + H+ + N(6)-biotinyl-L-lysyl-[protein].

Identifier: GO:0004077
Synonyms: biotin-protein ligase activity
Parent terms: is a ligase activity, forming carbon-nitrogen bonds; is a catalytic activity, acting on a protein
Aspect: molecular function
Evidence codes: IBA biological aspect of ancestor; IEA electronic annotation

Genes annotated directly (1):
- hlcs (holocarboxylase synthetase (biotin-(proprionyl-CoA-carboxylase (ATP-hydrolysing)) ligase)): enables, IEA; IBA
